Organism: Candida dubliniensis CD36
Source: Gene Ontology annotations
Aspect: cellular component
Evidence codes: IEA electronic annotation

Genes annotated directly (3):
- CRH11 (transglycosylase): located in, IEA
- CRH12 (Crh12p): located in, IEA
- UTR2 (Utr2p): located in, IEA

Further genes annotated to more specific terms (5):
CD36_12330 CSH1 CSP1 CSP2 ROM2

GO term: cell wall
The rigid or semi-rigid envelope lying outside the cell membrane of plant, fungal, most prokaryotic cells and some protozoan parasites, maintaining their shape and protecting them from osmotic lysis. In plants it is made of cellulose and, often, lignin; in fungi it is composed largely of polysaccharides; in bacteria it is composed of peptidoglycan; in protozoan parasites such as Giardia species, it's made of carbohydrates and proteins.
Identifier: GO:0005618
Parent terms: is a external encapsulating structure
Child terms with annotated genes: fungal-type cell wall (5); spore wall (2)
